Transcription factor: HOXD10 (homeobox D10)
Species: Homo sapiens
Database: ChEA3, GTEx co-expression library
Content: the 300 genes whose expression follows the factor's most closely across GTEx samples

Co-expressed genes (299):
HOXD11, HOXD9, HOXA11, ESR1, FRMD6-AS2, TMEM200B, HOXD13, HOXD3, ADAM33, RSPO1, MASP1, OSR2, PGR, PBX1, HOXD12, HOXA10, HOXA13, HOXD4, EMX2, SOCS2-AS1, IL17RD, HOXA11-AS, DENND2B, BNC2, RAP2C,
MEIS1, ROR2, DCHS1, HAND2-AS1, GJC1, TRPC4, ADAMTS19, TCF23, ATP2B4, COL6A1, SUPT20HL1, GLI3, RERG, GPR161, CPA6, TBC1D1, GLB1L2, EBF4, DIO3OS, SERTM2, LINGO2, GATA2, LINC02310, COL5A1, SYTL4,
ZNF516, LINC01798, SUPT20HL2, PTK7, KCNG1, MRGPRF, KIZ, CHD3, MEIS2, CDKL1, TSHZ3, KLHL13, PGM5-AS1, SLC37A3, AR, NUMA1, SAXO6, NXN, NFATC4, SULF2, PTGER3, TBL1X, SMO, SSC5D, SHISAL1,
FAM138B, FOXP2, LINC02171, PRLR, RIPOR3, HOXB-AS3, WT1, SERTAD4-AS1, ISLR, RAMP1, MRGPRF-AS1, FRMD7, TGFB1I1, EMILIN1, HOXA9, COL6A2, LINC01797, STK26, CHRDL2, LIPI, TEAD3, ADGRA2, HOXA6, MID1, DVL2,
NXNL2, COL16A1, CAPN6, SRRM1, SOX13, SOCS2, HOXD8, BAG2, RPRM, TNRC18, CD81, PDLIM7, FBXL22, ANKFY1, INTS11, ALDH1A2, ILK, MITF, PTGFRN, HAND2, SPON2, ZFP36L1, USP3-AS1, STRA6, KANK2,
EMX2OS, MUS81, GSTM2, MYLK, OLFML2A, ZNF496, WT1-AS, DCP1B, LRP6, TSPAN2, ADAMTS19-AS1, RAB23, BOC, VPS13B, LIMS2, MAB21L2, CNN1, BCL9, LINC00908, EPHB4, RAI2, CD27-AS1, THUMPD1, WDR27, TTC28-AS1,
PTMS, ABL1, CACNA1C, MEIS3, TIA1, ARHGAP6, MATN2, SNAPC2, ZFX, STON1, CSRP1, HAND1, FZD10-AS1, CEP89, LRCH2, ADAMTS9-AS2, KCNMA1, EVX1, SMIM28, PAMR1, ZNF558, SRSF1, ARHGEF25, ISL1, ADAMTSL5,
LCMT1-AS2, ZNF320, SINHCAF, ACTG2, GAS1, LDB1, DVL3, PLA2G4A, PLA2G2C, JAZF1, FXYD6, NBL1, RERE, OPTC, PDZRN3, MANBAL, CDH24, ZFTA, THBS3, MOXD1, TACR2, HMCN2, SRSF4, LBR, LZTS2,
PIAS3, SRC, EDNRA, TTLL3, KLHL23, SNCAIP, CLEC4F, ZNF512, PGM5, PDS5B, TRIOBP, SEMA4C, SPICE1, SETBP1, TIAL1, PACERR, SMARCE1, ZBED5, ANAPC4, CBFA2T2, GLIS1, LEFTY2, ZNF514, CNTROB, PHF2,
NKX3-2, ZNF214, SH3PXD2A, KCNQ1OT1, MAP4K5, PI4KB, TES, CUX1, DDAH2, KCNMA1-AS1, PDLIM4, PRICKLE2, RRP8, PTBP2, NTSR1, NEURL1B, EVX2, NT5DC3, FZD7, MYL6, RAB34, ZBTB26, PRSS23, AADACL4, RBM5,
NRP2, NPHP3, NPR2, PIEZO1, CCDC14, GAS1RR, PLEKHH2, MAMDC2, TULP3, ZNF83, FREM1, OSBPL5, LAMA5, SPEF2, NKX2-3, HP1BP3, TCEAL4, CACNA1H, RPL10A, ZNF500, ZNF783, MICA, CTPS1, PARP16, LINC01799,
HOXB3, ZNF662, LRRN4CL, PAWR, SRRM2, FBXO17, NOP53, TAB3, JCAD, GFOD3P, TMEM123, ZNF519, STK3, ZNF333, MYO15B, MAP3K4, RPL22, ZNF559, PPP1R12B, FAM193B, DIDO1, SEMA3C, CCDC102A, PRP4K
